Relations of Homo sapiens DNAJC11 in curated interaction databases, through Pathway Commons

DNAJC11 interacts with AIFM1 (IntAct/BioGRID) [PMID 29568061, 34079125]; AKAP1 (BioGRID) [PMID 34079125]; AKAP8 (BioGRID) [PMID 33957083]; ANXA7 (BioGRID) [PMID 26496610]; APLNR (BioGRID) [PMID 33961781]; APOO (BioGRID) [PMID 32877691, 35271311]; APOOL (BioGRID) [PMID 27499296]; ARHGAP20 (IntAct/BioGRID) [PMID 32203420]; ARHGAP24 (BioGRID) [PMID 36168627]; ARMC1 (IntAct/BioGRID) [PMID 26186194, 28514442, 33957083, 33961781, 35271311]; ASB14 (BioGRID) [PMID 33961781]; ATAD3A (IntAct) [PMID 22453275]; ATG2A (IntAct) [PMID 31412244]; ATP1B1 (BioGRID) [PMID 31536960]; AUH (BioGRID) [PMID 31536960]; B3GAT2 (BioGRID) [PMID 33961781]; BAG2 (BioGRID) [PMID 33957083]; BAG5 (BioGRID) [PMID 33957083]; BBS7 (BioGRID) [PMID 33957083]; BCOR (IntAct/BioGRID) [PMID 26496610]; BIRC3 (BioGRID) [PMID 30948266]; BMPR1A (BioGRID) [PMID 27684187]; BRAF (BioGRID) [PMID 27034005]; BSND (BioGRID) [PMID 33961781]; CAPG (BioGRID) [PMID 26496610].
DNAJC11 interacts with CD99L2 (IntAct/BioGRID) [PMID 26496610]; CFTR (IntAct) [PMID 36012204]; CHCHD3 (IntAct/BioGRID) [PMID 26496610, 35271311]; CLEC16A (BioGRID) [PMID 36538041]; CLPP (BioGRID) [PMID 32628020]; COX14 (IntAct/BioGRID) [PMID 29568061]; COX15 (BioGRID) [PMID 32877691]; COX4I1 (IntAct/BioGRID) [PMID 29568061, 34079125]; COX6C (BioGRID) [PMID 31536960]; CTNNB1 (BioGRID) [PMID 31536960]; CUL3 (BioGRID) [PMID 35563538]; CYBC1 (BioGRID) [PMID 33961781]; DGCR2 (BioGRID) [PMID 33957083]; DIABLO (BioGRID) [PMID 32877691]; DNAH12 (BioGRID) [PMID 33961781]; DNAJA2 (BioGRID) [PMID 33957083]; DNAJB1 (BioGRID) [PMID 33957083]; DNAJC7 (BioGRID) [PMID 33957083]; EEF1D (BioGRID) [PMID 31536960]; EGFR (BioGRID) [PMID 24797263]; EGLN3 (BioGRID) [PMID 26972000]; ELOC (BioGRID) [PMID 33957083]; EMD (BioGRID) [PMID 33957083]; EMILIN1 (BioGRID) [PMID 33961781]; ERGIC3 (BioGRID) [PMID 26186194].
DNAJC11 interacts with ESR1 (IntAct/BioGRID) [PMID 31527615]; EXD2 (BioGRID) [PMID 32877691]; FAM174A (IntAct/BioGRID) [PMID 28514442, 33961781]; FBXO6 (BioGRID) [PMID 22268729]; FFAR1 (BioGRID) [PMID 33961781]; FIS1 (BioGRID) [PMID 32877691]; FKBP4 (BioGRID) [PMID 33957083]; FKBP5 (BioGRID) [PMID 33957083, 35271311]; FKBP8 (BioGRID) [PMID 33957083]; FTL (BioGRID) [PMID 33961781]; GAA (BioGRID) [PMID 33961781]; GOLT1B (IntAct/BioGRID) [PMID 26496610]; GP5 (BioGRID) [PMID 33961781]; GPA33 (BioGRID) [PMID 33961781]; GRPEL1 (BioGRID) [PMID 33957083]; GSTK1 (IntAct) [PMID 17353931]; H3-3A (IntAct/BioGRID) [PMID 26496610]; H3-3B (IntAct/BioGRID) [PMID 26496610]; H3-5 (BioGRID) [PMID 26496610]; H3C1 (IntAct) [PMID 26496610]; H3C10 (IntAct) [PMID 26496610]; H3C11 (IntAct) [PMID 26496610]; H3C12 (IntAct) [PMID 26496610]; H3C2 (IntAct) [PMID 26496610]; H3C3 (IntAct) [PMID 26496610].
DNAJC11 interacts with H3C4 (IntAct) [PMID 26496610]; H3C6 (IntAct) [PMID 26496610]; H3C7 (IntAct) [PMID 26496610]; H3C8 (IntAct) [PMID 26496610]; HADHA (BioGRID) [PMID 33957083]; HAX1 (IntAct/BioGRID) [PMID 26496610, 32877691, 33957083]; HDGFL2 (BioGRID) [PMID 33957083]; HEPACAM2 (BioGRID) [PMID 26186194]; HIF1AN (BioGRID) [PMID 26972000]; HLA-C (BioGRID) [PMID 33957083]; HNRNPC (BioGRID) [PMID 31536960]; HS2ST1 (BioGRID) [PMID 33961781]; HSPA1A (IntAct) [PMID 31550165]; HSPA8 (IntAct/BioGRID) [PMID 29568061]; HSPB1 (BioGRID) [PMID 30669930]; HTRA2 (IntAct/BioGRID) [PMID 31617661]; HTT (IntAct) [PMID 17500595]; IMMP1L (IntAct/BioGRID) [PMID 31617661]; IMMT (IntAct/BioGRID) [PMID 17624330, 26496610, 35271311]; IMPDH1 (BioGRID) [PMID 33961781]; INPP5B (IntAct/BioGRID) [PMID 26496610]; INS (BioGRID) [PMID 32457219]; ISLR (BioGRID) [PMID 33961781]; KIAA1549 (BioGRID) [PMID 27034005]; KIF14 (BioGRID) [PMID 31586073].
DNAJC11 interacts with LACTB (IntAct/BioGRID) [PMID 31536960, 31617661]; LATS1 (IntAct/BioGRID) [PMID 24255178]; LATS2 (IntAct/BioGRID) [PMID 32707033]; LMBR1L (BioGRID) [PMID 31073040]; LRRC25 (BioGRID) [PMID 33961781]; LXN (IntAct/BioGRID) [PMID 32296183]; MAD2L2 (BioGRID) [PMID 30154076]; MARCHF5 (BioGRID) [PMID 32877691]; MCOLN3 (IntAct/BioGRID) [PMID 26186194, 28514442, 33961781]; MGST3 (IntAct/BioGRID) [PMID 29568061, 31536960]; MICOS10 (BioGRID) [PMID 22114354, 31536960]; MICOS13 (BioGRID) [PMID 27499296]; MKS1 (IntAct/BioGRID) [PMID 26638075]; MME (BioGRID) [PMID 31536960]; MRPS12 (BioGRID) [PMID 32877691]; MTCH1 (BioGRID) [PMID 32877691]; MTCH2 (BioGRID) [PMID 32877691, 35271311]; MTMR7 (BioGRID) [PMID 28675297]; MTX1 (BioGRID) [PMID 35271311]; MTX2 (BioGRID) [PMID 32877691, 35271311]; NASP (BioGRID) [PMID 31536960]; NDUFS7 (BioGRID) [PMID 31536960]; NDUFS8 (BioGRID) [PMID 31536960]; NIPAL1 (BioGRID) [PMID 33961781]; NR2C2 (BioGRID) [PMID 30463901].
DNAJC11 interacts with NTRK1 (BioGRID) [PMID 25921289]; NUCB1 (BioGRID) [PMID 33957083]; OCIAD1 (BioGRID) [PMID 32877691]; OMA1 (IntAct/BioGRID) [PMID 31617661]; OPA1 (BioGRID) [PMID 32877691]; P2RY2 (BioGRID) [PMID 33961781]; PCDHB3 (BioGRID) [PMID 33961781]; PDE6D (IntAct/BioGRID) [PMID 28514442]; PEX19 (BioGRID) [PMID 33961781]; PFDN6 (BioGRID) [PMID 33957083]; PHB1 (BioGRID) [PMID 27025967]; PHB2 (BioGRID) [PMID 34079125]; PIGH (BioGRID) [PMID 33961781]; PIH1D1 (BioGRID) [PMID 33957083]; PITPNB (IntAct/BioGRID) [PMID 26496610]; PLD6 (BioGRID) [PMID 35007762]; PLEKHA4 (BioGRID) [PMID 31091453]; PLGRKT (IntAct/BioGRID) [PMID 29568061]; PM20D2 (IntAct/BioGRID) [PMID 32296183]; PML (BioGRID) [PMID 31536960]; PNP (BioGRID) [PMID 33957083]; PPP5C (BioGRID) [PMID 33957083]; PPP6R1 (BioGRID) [PMID 33957083]; PPP6R3 (BioGRID) [PMID 24255178]; PPTC7 (BioGRID) [PMID 33961781].
DNAJC11 interacts with PRICKLE3 (IntAct/BioGRID) [PMID 26496610]; PRKN (BioGRID) [PMID 35509820]; PSMD8 (BioGRID) [PMID 33957083]; PTGES3 (BioGRID) [PMID 33957083]; PTP4A3 (IntAct) [PMID 17353931]; RALY (BioGRID) [PMID 31536960]; RBM26 (IntAct/BioGRID) [PMID 26496610]; RBM4 (IntAct/BioGRID) [PMID 26496610]; RCN1 (BioGRID) [PMID 33957083]; RCN2 (BioGRID) [PMID 33957083]; RHOT2 (BioGRID) [PMID 32877691]; RIC3 (IntAct/BioGRID) [PMID 26186194, 28514442, 33961781]; RNF214 (IntAct/BioGRID) [PMID 26496610, 28514442]; RPAP3 (BioGRID) [PMID 33957083]; RPL18A (BioGRID) [PMID 33957083]; RPS6KA1 (BioGRID) [PMID 31678930]; RPS6KA5 (IntAct/BioGRID) [PMID 21900206]; RTRAF (IntAct) [PMID 24608264]; SAMM50 (BioGRID) [PMID 32877691, 35271311]; SAYSD1 (BioGRID) [PMID 33961781]; SCCPDH (BioGRID) [PMID 31536960]; SCO1 (IntAct/BioGRID) [PMID 29568061]; SFXN1 (IntAct/BioGRID) [PMID 29568061]; SGCA (BioGRID) [PMID 33961781]; SHROOM3 (BioGRID) [PMID 33957083].
DNAJC11 interacts with SLC25A46 (BioGRID) [PMID 28057766, 32877691]; SLC25A51 (BioGRID) [PMID 32877691]; SLFN11 (BioGRID) [PMID 33536335]; SOCS6 (BioGRID) [PMID 28883622]; SPART (BioGRID) [PMID 33957083]; SPRTN (BioGRID) [PMID 33567341]; STUB1 (BioGRID) [PMID 33957083]; STXBP1 (IntAct/BioGRID) [PMID 26496610]; SUGT1 (BioGRID) [PMID 33957083]; SUOX (IntAct/BioGRID) [PMID 28514442, 33961781]; SURF1 (BioGRID) [PMID 32877691]; SYNE4 (BioGRID) [PMID 26186194]; SYNGR1 (BioGRID) [PMID 33961781]; SYP (BioGRID) [PMID 33961781]; TAX1BP1 (IntAct/BioGRID) [PMID 28514442]; TBX3 (IntAct/BioGRID) [PMID 26496610]; TCTN3 (IntAct/BioGRID) [PMID 26638075]; TIMM29 (BioGRID) [PMID 32877691]; TIMM50 (BioGRID) [PMID 33957083]; TIPARP (BioGRID) [PMID 35439318]; TMEM171 (BioGRID) [PMID 33961781]; TMEM184A (BioGRID) [PMID 33961781]; TMEM231 (BioGRID) [PMID 33957083]; TMEM63A (BioGRID) [PMID 33961781]; TMEM72 (BioGRID) [PMID 33961781].
DNAJC11 interacts with TMPO (BioGRID) [PMID 28902428]; TMPRSS11B (BioGRID) [PMID 34709727]; TOMM20 (BioGRID) [PMID 35271311]; TOMM22 (BioGRID) [PMID 31536960]; TPT1 (BioGRID) [PMID 28846114]; TRABD (IntAct/BioGRID) [PMID 26186194, 28514442, 33961781]; TRAP1 (IntAct/BioGRID) [PMID 26496610]; TRIM25 (BioGRID) [PMID 29117863]; TRIM67 (BioGRID) [PMID 36215168]; TUBB6 (BioGRID) [PMID 33957083]; TUSC2 (BioGRID) [PMID 33961781]; UBXN6 (BioGRID) [PMID 33961781]; UFL1 (BioGRID) [PMID 32807901]; UNC45A (BioGRID) [PMID 33957083]; UQCRC1 (BioGRID) [PMID 31536960]; VCP (BioGRID) [PMID 35271311]; VDAC2 (BioGRID) [PMID 35271311]; VPS52 (IntAct/BioGRID) [PMID 32296183]; VSIG4 (BioGRID) [PMID 33961781]; WDR5 (BioGRID) [PMID 33022573]; WDR73 (IntAct/BioGRID) [PMID 28514442]; XPO1 (BioGRID) [PMID 26673895]; YME1L1 (IntAct/BioGRID) [PMID 31617661]; YTHDF1 (IntAct/BioGRID) [PMID 28514442]; ZNHIT2 (IntAct/BioGRID) [PMID 28514442].
DNAJC11 interacts with ZNRD2 (BioGRID) [PMID 33961781]; ZRANB1 (BioGRID) [PMID 35944360].
DNAJC11 is in a complex with APOO (CORUM) [PMID 26477565]; APOOL (CORUM) [PMID 26477565]; CHCHD3 (CORUM) [PMID 26477565]; CHCHD6 (CORUM) [PMID 26477565]; IMMT (CORUM) [PMID 26477565]; MICOS10 (CORUM) [PMID 26477565]; MICOS13 (CORUM) [PMID 26477565]; MTX1 (CORUM) [PMID 26477565]; MTX2 (CORUM) [PMID 26477565]; SAMM50 (CORUM) [PMID 26477565].